Organism: Homo sapiens
Source: MSigDB 2026.2.Hs, GO biological process

Members (65):
KRT14, KRT16, GAL, KRTAP4-16, BCL2, FST, PER1, FOXE1, KRT71, EPS8L3, KRTAP4-3, GNAS, GLI2, HPSE, NSUN2, WNT5A, DLX3, KRTAP4-5, PLA2G10, FZD3, FOXI3, KRTAP4-4, TRADD, FGFR2, HDAC1,
PKP3, KRT17, KRT28, SOX9, KRT27, KRT25, TGM3, HDAC2, PDGFA, TERT, TGFB2, DSC1, KRTAP4-8, KRT84, NIPBL, WNT10A, SPINK5, RHBDF2, ATP7A, KRTAP4-12, KRT83, SOX18, TRPV3, KRTAP4-11, TNF,
CLOCK, APCDD1, TSKU, KRTAP4-9, CTNNB1, KRTAP4-2, INHBA, FOXN1, KRT33B, FUZ, NUMA1, CDH3, BMAL1, ALX4, FERMT1

Set: GOBP_MOLTING_CYCLE
molting cycle
Exact source: GO:0042303
